# PMC8200445-JCSM-12-629-s002.xlsx-Young Vs Older RET-Unnamed 19 RET

Organism: Homo sapiens
Source: Enrichr library Rummagene kinases
Set type: gene sets mined from supplementary tables of open-access papers
Resource: https://rummagene.com/

Genes (57):
- ACTL6A (actin like 6A)
- ALG8 (ALG8 alpha-1,3-glucosyltransferase)
- ARF4 (ARF GTPase 4)
- ARL1 (ARF like GTPase 1)
- ARPP19 (cAMP regulated phosphoprotein 19)
- ATP6V1B2 (ATPase H+ transporting V1 subunit B2)
- CCT2 (chaperonin containing TCP1 subunit 2)
- CCT5 (chaperonin containing TCP1 subunit 5)
- CETN3 (centrin 3)
- CREM (cAMP responsive element modulator)
- CSE1L (chromosome segregation 1 like)
- CUL1 (cullin 1)
- DDX52 (DExD-box helicase 52)
- DUSP11 (dual specificity phosphatase 11)
- GTF2B (general transcription factor IIB)
- HNRNPAB (heterogeneous nuclear ribonucleoprotein A/B)
- HNRNPC (heterogeneous nuclear ribonucleoprotein C)
- HNRNPCL1 (heterogeneous nuclear ribonucleoprotein C like 1)
- HNRNPCL2 (heterogeneous nuclear ribonucleoprotein C like 2)
- HNRNPCL4 (heterogeneous nuclear ribonucleoprotein C like 4)
- HPRT1 (hypoxanthine phosphoribosyltransferase 1)
- ILF2 (interleukin enhancer binding factor 2)
- MED6 (mediator complex subunit 6)
- MRPL40 (mitochondrial ribosomal protein L40)
- NUP153 (nucleoporin 153)
- NUP155 (nucleoporin 155)
- NUP98 (nucleoporin 98 and 96 precursor)
- PA2G4 (proliferation-associated 2G4)
- PAICS (phosphoribosylaminoimidazole carboxylase and phosphoribosylaminoimidazolesuccinocarboxamide synthase)
- PEX13 (peroxisomal biogenesis factor 13)
- PIGF (phosphatidylinositol glycan anchor biosynthesis class F)
- POLR2B (RNA polymerase II subunit B)
- PRKRA (protein activator of interferon induced protein kinase EIF2AK2)
- PSMA1 (proteasome 20S subunit alpha 1)
- PSMA2 (proteasome 20S subunit alpha 2)
- PSMB1 (proteasome 20S subunit beta 1)
- PSMC6 (proteasome 26S subunit, ATPase 6)
- PSMD10 (proteasome 26S subunit, non-ATPase 10)
- PWP1 (PWP1 homolog, endonuclein)
- RABGGTB (Rab geranylgeranyltransferase subunit beta)
- RAF1 (Raf-1 proto-oncogene, serine/threonine kinase)
- RHEB (Ras homolog, mTORC1 binding)
- RSL1D1 (ribosomal L1 domain containing 1)
- SELENOF (selenoprotein F)
- SLBP (stem-loop histone mRNA binding protein)
- SNRPD3 (small nuclear ribonucleoprotein D3 polypeptide)
- SNRPG (small nuclear ribonucleoprotein polypeptide G)
- SNRPGP15 (small nuclear ribonucleoprotein polypeptide G pseudogene 15)
- SOD1 (superoxide dismutase 1)
- SPTLC1 (serine palmitoyltransferase long chain base subunit 1)
- SRSF7 (serine and arginine rich splicing factor 7)
- STAM (signal transducing adaptor molecule)
- STX12 (syntaxin 12)
- TBCE (tubulin folding cofactor E)
- TM9SF2 (transmembrane 9 superfamily member 2)
- TSN (translin)
- UBA2 (ubiquitin like modifier activating enzyme 2)

Study: PMC8200445
